Set: PMC3636213-pgen.1003459.s009.xlsx-RA-down-genes
Species: Homo sapiens
Database: Enrichr library Rummagene signatures
Study: PMC3636213
Set type: gene sets mined from supplementary tables of open-access papers
Resource: https://rummagene.com/

Labelled down (1249):
WDR33, NICN1, LRRN2, IL13RA2, LZIC, DTWD2, SPPL2A, TPRG1L, BLVRB, LHX1, HRK, SESN2, POLR2J2, LEP, ZBTB20, STARD10, DERL2, ACTR10, PLA2G4C, TCEA3, RCN3, SARAF, CSF2RA, SGCE, CPE,
EPDR1, CLEC16A, ATF5, ELOVL1, RBM20, TTC3, PSEN1, REEP1, USP24, IL18, COX20, APOBEC3B, ARL1, ZMAT3, ST13P5, SYBU, GOLGA3, LILRA3, PEX11B, VPS16, BEX2, NNT, DLX5, FNDC3A, NEDD4,
TFCP2L1, ZNF395, ZMPSTE24, CYP26B1, SULT1A3, GATA5, NUBPL, OCIAD1, CHIC2, FNIP1, CEBPB, KRABD5, PXYLP1, FBXO6, PLXNA3, CTDSP2, KLHL22, MBNL2, ARL2BP, VAMP7, ACCS, BTG2, ADCK2, SLC35B3, IFI27L1,
RCN1, TCEAL5, KRTCAP2, DUSP6, TPTE, DYNLT3, PPP4R4, E2F5, CDKN1A, ABCB6, WARS1, OSTC, CXXC5, GHITM, KLHL29, SLC22A15, DDIT3, CAST, FAM89A, UBE2J1, MST1, FMC1-LUC7L2, THBS3, ZNF358, TOGARAM1,
GANAB, HOXB4, RIPOR1, DOP1B, ADGRV1, ATF3, ABTB1, PGM3, KDELR3, ABHD8, TPT1, SIAH2, RPS23, SRPRB, IRF9, WFS1, CREG1, PITX1, SDK2, SRXN1, DOCK11, SPATS2L, ZNF786, TRIB3, PGPEP1,
NENF, LRP10, LAMA5, EVI5, LPP, WASH6P, PERP, CFLAR, GTF2IRD2B, SHOC2, ZSWIM5, GAB4, TKTL1, GABARAPL1, SCYL2, APOBEC3F, ZNF653, MSRA, ABCA3, CASZ1, ABR, MAL, PIGM, FBXO33, GOLM1,
ZDHHC8, GPR137B, WDR86, TBX2, SPNS1, TMEM175, IQCK, ATP6V0E2, CEP43, LEPROT, HIPK2, NINL, VEGFB, SLC22A5, GLCE, SLC30A7, ANKMY2, CPNE8, MINDY3, DUSP3, SLC26A11, EGFL6, ASNS, EFHD1, SAR1B,
SPSB4, TMEM47, DACT3, ZCCHC24, MED8, VLDLR, SECISBP2L, N4BP2L2, USP36, PFN2, CRYGS, CD2BP2, PABPC1L, RBM5, RUNX3, ANP32B, STC2, HOXB7, INHBE, DENND5B, DYNC2LI1, YPEL2, ULK1, DNAH1, HSDL1,
TRO, KCNH6, ADM2, TPP1, GAPVD1, RARRES2, ATP6V0A1, DNAJB9, CMIP, SLIT2, ADD3, RUNX1T1, ACAD11, PRSS23, SLC39A4, JAK1, SUMF1, ZNF362, TNFRSF10A, SOST, ARMCX4, NR2F1, COL5A2, CUX2, NFIL3,
NFKBIA, WLS, MTR, FMC1, CADM1, CLDN1, CFL2, LIX1L, PPARGC1A, UCHL1, EMP3, PAM, COMMD3, CCDC14, CUEDC1, TMEM9, WASH2P, AGO1, GPSM1, ACSS1, SLC16A12, ATP6V1D, GLTP, IFI27, AKTIP,
RHOU, NTNG1, RBKS, JADE3, P4HB, PIK3IP1, AK3, ICA1, LAMP1, SYNDIG1, RASA1, TTC13, CTHRC1, SC5D, KDM3A, SEMA3C, STAT2, RCAN2, FLNC, NPEPL1, P3H2, ARHGEF6, THBS4, ST6GALNAC3, ZNF735,
CYP1A1, CCPG1, CLDN2, OAF, HS6ST2, ITPKA, TMEM62, ELAPOR2, TMEM91, DAB2, BAALC, BMP7, ZNF722, RRAGB, TACC1, TNFRSF10B, WDR41, ZC3H12B, TENT5A, FCSK, ERGIC3, LIPG, DUSP18, CCNO, CYP26A1,
RILPL1, PNPLA7, BMI1, ZDHHC23, ELF4, OSBPL7, LAMP2, WIPI1, RAB38, ARB2A, TOB1, NKD2, PRKD1, MFAP4, CSGALNACT2, HOXD8, SCCPDH, PIK3R2, KIT, SLC9A9, HOXB3, IGFBP5, TSC22D3, SERTAD2, PCDHB9,
UBXN4, OSGIN1, KRT80, GPD1L, NES, RNFT1, PLA2G4B, HOXB8, RBM14, BMPER, YIPF3, DDIT4, PCDH19, ALDH1L2, PTGR3, PIGQ, IL2RB, SDC2, GNG11, HPCAL1, HPD, NMNAT2, SLC38A6, CLIP1, WASHC1,
SPSB3, GBP3, CUL4A, FYTTD1, DAPP1, RHBDF1, PRPSAP1, SEC61A1, SLC38A9, CHST15, H2AC25, SSBP2, HOXA4, QRFPR, SYNM, TMCO1, CHRNA7, PJA2, SH3YL1, UNC13C, S100A10, NCOA7, CRABP1, WASH4P, CMKLR2,
ESYT1, DHRS1, SLC35E1, SH3GLB1, RPS27L, ANXA5, SHISA2, FOXO4, CCDC136, ID3, FKTN, PIEZO1, SSR4, PIRT, VAT1, TLX3, LILRA6, PYHIN1, CETN2, TPTE2, CAPN7, AIRE, AXIN2, ANKRD10, PPP1R13B,
GPC6, BAMBI, GPX3, PCYOX1, FZD4, PXDN, SNAPC3, GNS, EFNB2, RAB3IL1, COL4A5, EMC3, JMY, HBP1, TCTN1, ZMIZ1, ACTA1, SLC30A1, LARGE1, TMEM131, RBM33, LYRM2, TEX264, GAS1, NAP1L4,
EPHX4, ARAF, PKP2, TPD52L1, SCARB2, SPON1, ZNF652, FTH1, FADS1, RCAN1, TCF25, CACNA1H, BLZF1, VGLL4, MYO5A, KCTD6, PPA2, ARL6IP5, CAMK2N1, MST1L, LRP11, DACH1, LAPTM5, SLC35A3, MOCOS,
RAP2A, MKNK2, TTC14, LMBRD1, ATP6AP1, CHD9, GPHRB, DPYSL4, TKT, FRMD4A, CREB3L2, PLCB1, COPA, CHCHD10, CPEB3, CAP2, PPP1R16A, SORCS1, SNTB1, HMOX1, TMEM87A, CBX6, MAGED2, TNC, ARHGAP44,
CNIH1, COX19, EYA1, IRX3, MMP11, RIOK3, NDUFA9, RRAGD, TPM1, TP53INP1, SLC46A3, AKR1C2, HINT2, JMJD7-PLA2G4B, ANXA1, SPN, NR2F2, DERL1, POLR3GL, GOLT1A, ARHGEF2, ADGRG1, EIF2AK4, PLXNA2, MAFB,
SULT1A1, SLC48A1, ATP9A, EEF1AKMT3, GTF2IRD2, IGSF3, SLC6A9, GBP1, SPSB1, GPT2, GPR37, HACD4, SHANK2, BCL6, LAMTOR3, CCNG1, B2M, IRF1, SLC1A4, GPHRA, ZNF428, CNR1, SLC25A28, KCTD20, HM13,
KLHDC8B, ALX1, WDR19, REEP2, CDK19, MAP7D1, CTNND2, CBX4, TMED3, DPY19L4, DYNC2I1, MPC1, KCNG1, PTPMT1, ZSCAN18, CST3, ACSL3, CRTC3, BSCL2, MATN2, SERPINA3, HSPB1, ITGAV, PINK1, CAT,
DGCR6L, ZMYND11, NEDD9, PIGH, NPPB, TSPAN1, ITPRID2, KCNJ12, SBF1, ATP2B4, CCDC125, MYCBP2, LYPD1, SSR1, DCAF10, DNAI7, PPP1R15A, B4GALT1, KIFC2, CDK20, SERINC3, LHX2, MFSD1, TRAPPC5, TCAF1,
PHYH, IFI27L2, ZSWIM8, CYP4V2, MT2A, MORC4, FAM43A, LARP6, ABHD6, ASB8, COLEC12, SLK, MECOM, APOBEC3H, EFR3A, CD6, YJU2B, STOX2, TNFSF15, TAX1BP1, SULF2, NAB1, ZFP90, SLC16A2, ZNF436,
NEURL1B, ARID5B, BEND7, TPRA1, MIA3, GNPDA2, BHLHE40, ALS2, KATNAL1, INPPL1, TMEM205, ID2, CHMP4B, KCNMA1, ODC1, HSD17B7, WDR13, LHFPL2, PPIC, CRABP2, SMARCA2, ATOSA, BEX4, KLHDC2, SH3BGRL2,
ALCAM, HOXA2, BEX1, GALR2, FOXO3, ATP7A, NRIP1, CENATAC, RAB22A, HOXC8, RHOC, ADAM23, CHN2, MBD6, SCN3B, SULT1A4, ARHGAP9, PARP4, DACT1, FGD5, SLFN5, APOBEC3G, AMDHD1, USP49, BTG1,
TLCD5, TMEM132A, ANXA3, PIGY, P4HA2, RNF103, TCEAL3, APPBP2, RIMS3, GDF15, COL22A1, HERPUD1, B3GLCT, CTSB, ROPN1L, RNF115, EPB41L3, VPS41, CLCN7, ECHDC2, MKLN1, CLIC6, RAB32, SLC2A10, GFRA1,
STRADB, TEX261, DAZAP2, SLC41A3, LILRB1, PYROXD1, GPC3, APBB3, RENBP, SELENOP, SKAP2, STX3, SRSF5, N4BP2, PPP3CC, DNAJC10, L3MBTL1, PLEKHG3, RSPH3, POFUT1, HOXD1, STEAP3, NQO1, COL5A1, MAL2,
PROS1, PDLIM1, RBM4B, PLEKHG1, RARB, CCDC93, SPG11, CKAP4, TNFSF14, KDELR1, GULP1, DGCR6, CD164, STX16, FBN2, ARMCX3, ALPI, ATP6V1F, DIS3L, SRGAP3, MPPED2, SH3RF2, BMF, NPC2, NFE2L2,
LIMCH1, ARL8B, COL13A1, DNAL4, CD47, PANX2, ZFP36L1, SIK3, JUND, SLC35D2, IFNAR1, GSE1, MPP1, SQSTM1, UPP1, SIDT2, MYL4, BIRC2, UNC5B, DUSP19, HADHB, POPDC3, MEIS1, ABCB4, TMEM17,
AFF3, TAC1, PREPL, ISL1, PPP6R2, RALGDS, TNFRSF10C, MVB12A, TMEM120A, NKIRAS1, AUP1, SLC3A2, CCNI, NDRG1, CXCL13, SYT11, SPACA6, SEPHS2, MEOX1, ZFHX3, AGAP1, LILRA2, NIBAN1, ATOH8, G3BP1,
CES1P1, LIPA, NRG4, CBLB, ARHGAP23, PCDHB10, FOXJ2, NECTIN3, LZTR1, PSME1, ZNF697, INPP1, HOXB6, RUNX1, MBD4, ISG15, MSX1, PI4KA, BAZ2B, GCLM, TULP3, PLA2G2D, FAM20C, VPS35, CYB5R1,
SKAP1, COL9A2, DUSP9, CHRFAM7A, PALLD, CHMP4BP1, ACSL1, GBP2, ALPK2, IGFN1, SAMD11, DENND6B, HAUS2, TLE4, METRN, RIMBP2, SLC6A12, KIAA1671, IQCN, OSTM1, RAI1, SPOP, PLEKHO1, AKAP12, FICD,
IGF2R, AKR1C4, POLR2J3, PVALB, SLC7A5, KBTBD11, SLC29A4, FTCD, ATF6, OXR1, QTRT2, CD99L2, PIGX, HABP4, IL10RB, GLB1, RHOB, ZNF503, PRDM4, LILRA1, CLIP3, TCEAL1, MAN1A1, LAPTM4A, ZNF703,
NTMT2, NPHP3, KRT8, RASSF4, GAB2, WASH3P, CCN2, PPP1R11, AKR1C1, TSHZ1, EVA1A, ARL16, HAND1, GPX8, CLGN, OPTN, ST13P4, RARA, CFD, TEX2, MNDA, TRAM1, HOXA3, CCND2, SNCAIP,
PIP4K2B, NAPB, DLGAP2, BBX, MZF1, LILRB2, HNF1B, LEFTY2, HOXD3, NCOA6, NFKB1, SHROOM4, IL1A, KANSL3, CHURC1, PMM1, VEGFA, TPT1P8, WSB1, CARS1, SCYL1, SPP1, KDELR2, SLC25A51, PSAP,
HOXC4, CYP46A1, RHBDL3, KAT2B, CLN3, ARHGAP28, PKIA, SCARA5, SERINC1, MDK, FLRT3, ALKAL2, SULT1A2, NMU, MSRB2, RBP1, NKX3-2, CRBN, IFNGR1, RAB11FIP5, SLC35F5, SLC2A12, DVL3, RAI14, GYPC,
REPIN1, MAN2B2, MEF2C, MAP3K8, DPY19L1, SHCBP1, FAT3, PACC1, ARFGAP3, GNPTG, TRAPPC3, WDR26, GREM1, PTPDC1, RPS6KA2, IGFBP2, ELMOD2, CDH23, GBA1, GRN, ZDHHC11, BIN1, MSX2, TYK2, FTL,
GFRA3, PAQR3, SLC2A1, DYNC1LI2, WASHC3, TWF1, NME5, TSHZ3, DYNC2H1, HES1, TMED7, PKNOX2, CIAO1, IGSF5, FAM120B, COL7A1, COMMD8, CYP27A1, MIB2, LMOD3, KLF2, ZBTB40, PCBD1, PLEKHA1, EMILIN2,
PDE4C, TMED7-TICAM2, COMMD3-BMI1, TESK1, FBXO2, ANTXR2, MOB3C, GFPT1, CASP7, CYFIP2, NETO2, HSPB8, BBS2, IFT20, S100A11, RWDD2A, SGCG, FNDC5, CLIP4, MAP1A, CALCOCO2, LPXN, ANKRD33, HACD1, RTN4R,
ATG4A, MFGE8, ZDHHC15, LYST, SS18L1, TXNIP, RGL1, DHX32, TSPAN3, STT3A, RNF150, NEO1, SLC4A5, KLHL24, BEST1, TMEM106C, SNX3, FARSB, TGFBR3, PEA15, RIPPLY3, LRRC41, DHRS3, VEZF1, TAGLN,
ATP6V0C, TTLL7, SCP2, XPOT, NELL1, TNFRSF10D, MAMLD1, WDSUB1, MRPS6, TDRD7, FOXF1, PRR14, CTSD, WNT5A, TSPYL2, FAM13B, EHD1, RCOR3, RTCA, GABARAPL3, PPFIBP2, SYNJ2, HTATIP2, CCDC92, ST13,
MXD1, TMEM106A, AK1, SMAD6, ZDHHC11B, GDF10, EXOSC6, NUPR1, HOXB5, DMXL2, NGF, DISP1, APOBEC3D, MORN2, REC8, ALPG, ATP6V1B2, PRNP, ZNF664, LYPLAL1, CTNS, SDSL, LILRB5, GPR162, SERP2,
RAVER2, VPS8, TMEM178A, CXCL14, RRAGC, MXRA7, ULBP1, LAMP3, POLR2J, BMP2, MYADM, PCMTD1, FAM50A, STK36, CRYZ, NIPA1, PTTG1IP, SLC49A4, AHI1, ULBP3, MARF1, INSIG2, LILRA4, GNGT1, FOXC1,
UFM1, TMEM170B, UPK3BL1, ACKR3, MEIS2, NUAK1, FEZF2, ZDHHC14, GSTM3, SBDS, BCDIN3D, ALPP, GOLGB1, IL10, LINGO2, TENM4, RNF149, KIFAP3, KHDC4, IGFBP6, SHTN1, SEL1L3, LHCGR, TCEAL9, EVI5L,
CSAD, FAM110B, NCAM1, EBF1, POPDC1, CA4, NRCAM, MAP3K20, GRAMD1C, SKIC3, SETBP1, SERPINB6, ZNF506, ALOX5AP, MAP1B, KAT2A, ZNF679, CYBRD1, TRIM8, HOXB2, NUCB2, MT1X, TRAPPC2L, TMEM50B, B3GALNT1,
TMEM59, GABRE, ABRAXAS1, RBMS1, CPQ, PPARG, CLDN11, LRRC28, VPS26A, CDKN1B, TINF2, CYP1B1, MAP7, TSHZ2, KCNJ18, KIF1A, TDRD1, PDZRN3, USP11, ST6GALNAC2, VAX2, RXRB, PATE2, TNFRSF12A, MFSD11,
RING1, ACER3, ATP1B1, HOXD4, UBXN6, KLHL42, SV2B, SGSM2, TBX3, CFAP74, ZNF486, XTBD1, ACVR1, MXD4, PI4KB, HEBP2, TRAK2, GALNT3, HOXA5, PLIN5, RBM14-RBM4, SMPDL3A, ATP6V0D1, CCBE1, ATP6V0B,
ATP6V1B1, TNFRSF19, BRI3, SLC25A52, MAP2, LRRC57, PAMR1, ADARB1, GADD45A, CDKN1C, LIME1, PDE4D, DUSP1, TP53I13, MAGT1, SEC11C, JUN, CAPRIN2, FKBP14, BPNT2, CALU, TCERG1L, DCLK2, EMC1, ULBP2,
RASD2, SIL1, TTC17, CDON, CES1, GLRB, HEG1, PLEKHA6, KCNJ4, MIGA1, PDGFC, CPVL, STAMBPL1, RIN2, AKR1C3, FOXD1, ALG9, MAN1A2, ZMIZ2, LAMB2, HINT3, MID2, CTSA, RAB9B
